Organism: Homo sapiens
Source: Enrichr library Rummagene signatures
Set type: gene sets mined from supplementary tables of open-access papers
Resource: https://rummagene.com/

Labelled up (189):
BEND4, RPS6KB1, TUSC2, NUP160, POLR2J3, PACSIN1, PCDHGC4, GGCT, SYT7, IL11RA, LMTK1, ATXN7L3, NAA50, LMO3, YBX3, BCL2L1, ZNRF1, AGPAT3, CTNS, NRP1, HPCAL4, KCNJ18, AKAP6, GPX4, NRIP1,
ONECUT2, RANBP10, PHF21A, CREBBP, KCNC1, AAMP, HDAC5, PHC2, TRAF5, PCDHGA10, ANKRD52, CNBP, SOX11, OSBP2, SKA2, PCDHGA1, GRIN2A, PCDHGA5, JPT1, PLCXD3, RAB15, MPDU1, MED13L, SOX5, ARHGAP26,
PCDHGA2, PCDHGA7, ATG2B, PRELP, ZKSCAN8, PCDHGB6, PCDHGB2, EEIG1, IGFBP5, P3H1, KIF13B, IRF2BP2, PCDHGC5, NRAS, MGAT4B, SERBP1, FBXW2, GAS7, DLG2, RGS6, PCDHGA3, RRP1B, CAMK2G, PCDHGB8P, TSC22D3,
CAVIN1, CAST, NANOS2, TMEM260, SPIN1, MXRA7, PCDHGB1, MTPN, ADRA2A, TBC1D24, DIPK2B, UBXN7, PTDSS1, NR2C2, TEF, FBXW7, POLR2J, TFEC, HOXA3, MIEF1, MUC1, OGT, KCNMA1, AFF2, WDR45B,
KY, OTUB1, HOXD3, PTOV1, OSBPL3, KCNJ12, DCX, CDC42, PPFIBP1, PDIK1L, LASP1, MAU2, MORF4L1, HMGN2, SPTBN4, PPP6R2, SRSF7, SLC35F6, INSR, RAPGEF2, TFDP3, VAX1, RBM24, TFDP1, MAFG,
PHC1, SYNC, FOSB, MAP4K4, THRAP3, CPEB4, PCDHGB7, HIF1AN, CRTAP, TMED10, FBXO11, ZMIZ1, ZFPM2, PCDHGA11, SYNGR1, SLC6A17, IL10RB, RCAN2, MAMLD1, ZNF276, ZFAND3, IRF2BPL, RIMKLB, MAT2A, DACH1,
ZNF524, PCDHGA6, PCDHGC3, SLC25A45, SNX13, MMP28, TRMT5, ELAVL3, WDR5, PCDHGA8, RYBP, CBX3, MIPOL1, VPS25, ERC1, OXSR1, GNPNAT1, NFYB, ACVR1B, PCDHGB4, CHMP6, PCDHGB5, PITPNA, TRAM2, HAPSTR1,
PLSCR3, TMEM250, PCDHGA9, POLR2J2, FGF9, MEGF9, PCDHGA12, ENAH, CCND2, AGO1, PCDHGA4, TMEM129, CCND3, DCLK3

Gene list: PMC2896697-425939.f1.xls-UP-hsa-mir-1226
Study: PMC2896697
